microRNA set: RPE
Species: Homo sapiens
Database: miEAA, miRTarBase mature

microRNAs (2):
- hsa-miR-142-3p
- hsa-miR-1260b
